Organism: Homo sapiens
Source: Enrichr library Rummagene signatures
Set type: gene sets mined from supplementary tables of open-access papers
Resource: https://rummagene.com/

Labelled up (289):
ABCA8, ABHD2, ACSL4, ADAM9, ADAMTSL3, ALDH6A1, ALG11, ANGPTL3, ANKRD12, APLNR, ARID4A, ASXL2, ATP2B2, ATP2B4, B4GALT5, BACH2, BTLA, C1QC, CALU, CAMK1D, CCL19, CCR2, CD180, CD200R1, CD200R1L,
CD209, CD36, CD4, CD44, CD53, CD5L, CD80, CD82, CD83, CD84, CD93, CDKL5, CFH, CGAS, CLOCK, CMTM1, CPED1, CPQ, CR1, CR1L, CSF1R, CTAGE1, CTAGE15, CTAGE4, CTAGE6,
CTAGE8, CTAGE9, CTR9, CTSS, CX3CR1, CXCL10, CXCL12, CYBB, CYP1B1, CYP39A1, CYSLTR1, DBNDD1, DOCK10, DOCK4, DPYD, EIF2AK3, ELK3, ENC1, ENPP2, ENPP4, ENTPD7, EPB41L2, EPB41L3, ERAP1, ERCC6L2,
ETV1, EXOC6B, F5, FCAMR, FEM1B, FGL2, FMNL2, FNDC3B, FPR2, FPR3, FRMD6, FYB1, G3BP2, GAS2L3, GASK1B, GBP5, GHR, GIMAP6, GLP2R, GNAQ, GPATCH11, GPHRA, GPHRB, GPNMB, GPR37,
GPR65, GPRIN3, GREM2, GTF2I, HAVCR2, HCAR2, HCAR3, HDAC9, HK2, HLA-DMB, HLA-DQA1, HLA-DQA2, HLA-DRA, HMGCR, HPGDS, HRG, HRH1, HSPA4L, ICAM1, IGSF6, IKZF1, IKZF2, IL10RA, IL2RB, IL33,
INSIG2, IQGAP1, IRF8, ITCH, ITGA1, ITGA4, ITIH2, ITM2A, IYD, JCHAIN, KBTBD7, KCNA3, KCNH7, KCNJ10, KCTD12, KDR, KLHL14, LCP2, LILRA1, LILRA2, LILRA3, LILRA4, LILRA6, LILRB1, LILRB2,
LILRB5, LIPA, LMAN1, LMBRD2, LRBA, LRP6, LRRC8C, LYSMD3, LYZ, MACROD2, MAN1A2, MAN2A1, MAPK6, MASP1, MATN2, MCTP1, MIA2, MMP8, MNDA, MOGAT2, MS4A7, MSR1, MTSS2, MYO1E, MYO5A,
MYO9A, NCEH1, NCKAP1L, NDST3, NFATC2, NNAT, NOMO1, NOMO2, NOMO3, NRP1, NRP2, NRROS, NT5E, NYNRIN, OLR1, P2RY12, P2RY13, PALM2AKAP2, PAPPA2, PCDHAC2, PCDHGB5, PCP4L1, PDZD8, PEG3, PIK3CG,
PJA2, PLEK, PLEK2, PLEKHG1, PLG, PLK2, PLSCR4, POLR2J, POLR2J2, POLR2J3, POSTN, PPP1R3C, PRKAR2A, PROX1, PTPN22, PTPRE, PTPRO, PTPRZ1, PYHIN1, RAB27B, RAB39A, RAB8B, RANBP3L, RASGRP3, RC3H2,
RELN, RESF1, RGL1, RSF1, RUBCNL, SAMD9L, SCN9A, SEC24D, SEL1L, SELENOP, SELL, SERINC5, SERPINA5, SIRPB1, SIRPG, SLC1A2, SLC1A3, SLC2A13, SLC2A2, SLC30A1, SLC9A9, SLCO1B1, SLCO1B3, SLCO1B7, SLCO4C1,
SLFN11, SLFN13, SMAD5, SMARCA1, SORCS1, SORCS2, SPTLC2, SRGAP2, ST6GAL1, ST8SIA4, STAB2, STARD4, STT3B, TBC1D8B, TENT5C, TFEC, TFRC, TGFBR2, TIAM1, TIMD4, TMEM154, TMEM26, TMEM273, TNFAIP8, TRIM44,
TRPS1, TTPA, UBXN7, UGCG, UGT3A1, UGT3A2, USO1, VCAM1, VSIG4, WDFY4, YPEL2, ZDHHC20, ZNF597, ZNF644

Gene set: PMC4946465-txd-1-e19-s001.xlsx-null UP-Table A Statistics Of Null Up DEGs In DBD Investigation
Study: PMC4946465
